Organism: Danio rerio
Source: Gene Ontology annotations
Aspect: cellular component
Evidence codes: IBA biological aspect of ancestor; IDA direct assay; IEA electronic annotation; ISS sequence or structural similarity

Genes annotated directly (4):
- apoeb (apolipoprotein Eb): located in, ISS
- cmn (calymmin): located in, IDA PMID:12112472
- fgf3 (fibroblast growth factor 3): located in, IDA PMID:8622866
- thbs4b (thrombospondin 4b): is active in, IBA | located in, ISS

Genes annotated directly: is active in, IBA | located in, IEA (9):
- adamts15a (ADAM metallopeptidase with thrombospondin type 1 motif, 15a)
- adamts8a (ADAM metallopeptidase with thrombospondin type 1 motif, 8a)
- coch (coagulation factor C homolog, cochlin (Limulus polyphemus))
- col4a1 (collagen, type IV, alpha 1)
- col4a2 (collagen, type IV, alpha 2)
- col4a4 (collagen, type IV, alpha 4)
- col6a2 (collagen, type VI, alpha 2)
- ltbp1 (latent transforming growth factor beta binding protein 1)
- spon1b (spondin 1b)

Genes annotated directly: is active in, IBA (102):
adamts1, adamts10, adamts13, adamts14, adamts18, adamts6, adamts7, adamtsl4, adamtsl5, ahsga, angptl2b, angptl3, angptl4, angptl5, ccbe1, ccn1, ccn1l2, col10a1a, col11a1a, col15a1b, col17a1a, col17a1b, col18a1a, col26a1, col27a1a,
col27a1b, col28a2a, col5a2a, col5a2b, col5a3b, col8a1b, col8a2, col9a1b, col9a2, col9a3, colec12, comp, creld1a, creld1b, creld2, ecm2, emid1, emilin1a, emilin2a, emilin2b, f2, fbln1, fgl1b, fibcd1a, fras1,
hpse, hpse2, hpxa, hpxb, htra1a, htra1b, loxl2a, loxl2b, loxl3a, loxl3b, loxl4, matn1, matn3a, mfap4.1, mfap4.10, mfap4.11, mfap4.12, mfap4.13, mfap4.14, mfap4.3, mfap4.5, mfap4.6, mfap4.7, mfap4.8, mmrn2a,
muc5.3, phospho1, plod1a, postna, postnb, prg4a, scara3, si:ch211-157b11.8, si:ch211-39f2.3, si:ch73-173h19.3, si:dkey-163f14.6, si:dkey-21p1.3, si:dkey-225n22.4, si:dkey-234i14.3, si:dkey-32e6.6, thbs1b, thbs2b, thbs3b, thbs4a, timp4.2, timp4.3, tncb, tnn, tnxba, ucmab,
vtnb, vwa1

Genes annotated directly: located in, IEA (45):
col4a6, gpc1b, mmp15a, frrs1b, elna, hmcn2, sned1, mmp16b, nid1a, mmp16a, si:dkey-251i10.2, mmp25a, mmp11b, gpc5a, frrs1a, col4a5, gpc6b, mmp24, gpc3, smoc2, mmp13b, ltbp4, col6a1, mmp13a.2, mmp15b,
gpc5c, mmp20a, mmp28, mmp17a, hmcn1, si:ch73-14h1.2, reln, elnb, mmp23ba, mmp13a.1, mmp11a, nid2b, nid2a, mmp25b, mmp20b, mmp19, vit, col4a3, mmp21, mmp17b

Further genes annotated to more specific terms (73):
acana agrn ccdc80 ccdc80l1 ccdc80l2 chadla chadlb col12a1a col12a1b col14a1a col16a1 col19a1 col28a2b col6a4a col7a1l epyc eys fbn1 fbn2 fbn3 fn1a frem1a hapln1a hapln1b hapln4
hspg2 impg1a impg1b impg2a impg2b lama2 lama3 lama5 lamb1b lamb2 lamb2l lamb3 lamb4 lamc1 lamc2 lamc3 ltbp3 megf11 ncanb ntn5 ognb paplna pear1 si:ch211-158d24.2 si:ch211-196i2.1
si:ch211-241e1.3 si:dkey-220k22.1 si:zfos-1505d6.3 slc35h1 smoc1 spock1 spock2 spock3 thbs1a thbs2a vcana zmp:0000000760 zmp:0000001145 znf711 zp2.1 zp2.3 zp2.5 zp2.6 zp3.1 zp3.2 zp3a.1 zp3c zp3d.2

GO term: extracellular matrix
A structure lying external to one or more cells, which provides structural support, biochemical or biomechanical cues for cells or tissues.
Identifier: GO:0031012
Synonyms: proteinaceous extracellular matrix
Parent terms: is a external encapsulating structure
Child terms with annotated genes: basement membrane (49); interstitial matrix (30); network-forming collagen trimer (3); specialized extracellular matrix (23); basement membrane/interstitial matrix interface (1)
